Organism: Homo sapiens
Source: miEAA, TransmiR Transcription factors precursor

microRNAs (14):
hsa-mir-6883, hsa-mir-1178, hsa-mir-4999, hsa-mir-638, hsa-mir-4485, hsa-mir-5088, hsa-mir-454, hsa-mir-6799, hsa-mir-12136, hsa-mir-4748, hsa-mir-3162, hsa-mir-6793, hsa-mir-301a, hsa-mir-3940

microRNA set: BARX1
